microRNA set: Phtf2
Species: Mus musculus
Database: miEAA, miRTarBase mature

microRNAs (8):
mmu-miR-19b-3p, mmu-miR-329-3p, mmu-miR-362-3p, mmu-miR-466f-3p, mmu-miR-466i-3p, mmu-miR-466m-3p, mmu-miR-466o-3p, mmu-miR-541-5p
